Myoictis wallacei: curated Gene Ontology annotations
Source: UniProt-GOA
Evidence codes: ISS sequence or structural similarity

mitochondrial inner membrane (cellular component, GO:0005743)
- MT-CYB (Cytochrome b): located in, ISS
